GO term: macrophage derived foam cell differentiation
Species: Macaca mulatta
Database: Gene Ontology annotations
Description: The process in which a monocyte acquires the specialized features of a foam cell. A foam cell is a type of cell containing lipids in small vacuoles and typically seen in atherosclerotic lesions, as well as other conditions.
Identifier: GO:0010742
Parent terms: is a foam cell differentiation
Aspect: biological process
Evidence codes: IEA electronic annotation

Genes annotated directly (2):
- WNT5A (Wnt family member 5A): involved in, IEA
- SOAT1 (sterol O-acyltransferase 1): involved in, IEA
